Organism: Danio rerio
Source: ZFIN single-gene phenotypes, by affected structure or process
Aspect: zebrafish anatomy

Genes whose perturbation gives this phenotype (13):
- eys (EGF-like photoreceptor maintenance factor): (photoreceptor outer segment decreased amount) eys<hzu4/hzu4> ZDB-PUB-170406-5
- lca5 (lebercilin LCA5): (photoreceptor inner segment mislocalised) lca5<zf3156/zf3156> ZDB-PUB-190729-7; (cone photoreceptor outer segment degenerate) lca5<zf3156/zf3156> ZDB-PUB-190729-7; (cone photoreceptor outer segment decreased length) lca5<zf3156/zf3156> ZDB-PUB-190729-7
- samd7 (sterile alpha motif domain containing 7): (increased amount) samd7<stl888/stl888>; q22Tg/q22Tg ZDB-PUB-241114-33; (decreased amount) samd7<stl888/stl888>; q22Tg/q22Tg ZDB-PUB-241114-33; (increased amount) samd7<stl888/stl888>; kj9Tg/kj9Tg; q22Tg/q22Tg ZDB-PUB-241114-33
- rpgrip1 (RPGR interacting protein 1): (decreased amount) rpgrip1<fh314/fh314> ZDB-PUB-210703-36
- pde6c (phosphodiesterase 6C, cGMP-specific, cone, alpha prime): (decreased amount) pde6c<rw76a/rw76a> ZDB-PUB-081001-18
- thrb (thyroid hormone receptor beta): (decreased amount) WT + MO2-thrb ZDB-PUB-181230-11
- pdx1 (pancreatic and duodenal homeobox 1): (decreased distribution) pdx1<sa280/sa280>; y1Tg/+ ZDB-PUB-200229-10; (spatial pattern) pdx1<sa280/sa280>; y1Tg/+ ZDB-PUB-200229-10; (decreased amount) pdx1<sa280/sa280>; y1Tg/+ ZDB-PUB-200229-10
- nr2e3 (nuclear receptor subfamily 2, group E, member 3): (cone photoreceptor outer segment decreased length) nr2e3<zf3130/zf3130> ZDB-PUB-190127-20
- napbb (N-ethylmaleimide-sensitive factor attachment protein, beta b): (decreased amount) napbb<rw76b/rw76b> ZDB-PUB-130708-49
- abcc4 (ATP binding cassette subfamily C member 4 (PEL blood group)): (decreased amount) abcc4<zf560/zf560> ZDB-PUB-190128-2; (decreased distribution) abcc4<zf560/zf560> ZDB-PUB-190128-2
- popdc1 (popeye domain cAMP effector 1): (absent) WT + MO1-popdc1 ZDB-PUB-140513-130
- prom1b (prominin 1 b): (cone photoreceptor outer segment mislocalised) prom1b<hzu8/hzu8> ZDB-PUB-190801-20; (cone photoreceptor outer segment spatial pattern) prom1b<hzu8/hzu8> ZDB-PUB-190801-20
- gdf6a (growth differentiation factor 6a): (decreased length) gdf6a<s327/s327> ZDB-PUB-200422-127; (decreased size) gdf6a<s327/s327> ZDB-PUB-200422-127; (decreased amount) gdf6a<s327/s327> ZDB-PUB-181230-11

Phenotype: red sensitive photoreceptor cell
Identifier: ZFA:0009224
Synonyms: red sensitive photoreceptor cells
Parent terms: is a photopic photoreceptor cell
